nucleotide transmembrane transport
Homo sapiens, Harmonizome dataset GO Biological Process Annotations

The directed movement of nucleotide across a membrane. (Gene Ontology, GO_1901679)

Link: http://amigo.geneontology.org/amigo/term/GO:1901679
Set type: biological process
Association: gene-biological process associations from curated gene annotations
Measurement: association by literature curation

Genes (12):
SLC25A17, SLC25A33, SLC25A42, SLC35A1, SLC35A2, SLC35A3, SLC35A5, SLC35B1, SLC35B2, SLC35B4, SLC35D1, SLC35D2
